Organism: Rattus norvegicus
Source: Alliance of Genome Resources disease annotations
Evidence codes: IDA direct assay; IEA electronic annotation; IEP expression pattern; IMP mutant phenotype

Associated genes (31):
- Acan (aggrecan): marker, IEP PMID:24285589 | implicated, IDA PMID:19063844
- Adamts4 (ADAM metallopeptidase with thrombospondin type 1 motif, 4): marker, IEP PMID:22394620
- Adamts5 (ADAM metallopeptidase with thrombospondin type 1 motif, 5): marker, IEP PMID:20948465; IEP PMID:22394620
- Aspn (asporin): implicated via orthology, IEA based on ASPN (Hsa) | marker via orthology, IEA based on ASPN (Hsa)
- Atg7 (autophagy related 7): implicated, IDA PMID:33372336
- Bdnf (brain-derived neurotrophic factor): marker via orthology, IEA based on BDNF (Hsa)
- Becn1 (beclin 1): marker, IEP PMID:22835012
- Ccr2 (C-C motif chemokine receptor 2): marker, IEP PMID:24462503
- Cilp (cartilage intermediate layer protein): implicated via orthology, IEA based on CILP (Hsa)
- Col10a1 (collagen type X alpha 1 chain): marker, IEP PMID:20948465
- Col11a1 (collagen type XI alpha 1 chain): implicated via orthology, IEA based on COL11A1 (Hsa)
- Col1a1 (collagen type I alpha 1 chain): implicated via orthology, IEA based on COL1A1 (Hsa)
- Col2a1 (collagen type II alpha 1 chain): marker, IEP PMID:20948465; IEP PMID:24285589 | implicated, IDA PMID:19063844
- Col9a3 (collagen type IX alpha 3 chain): implicated via orthology, IEA based on COL9A3 (Hsa)
- Crk (CRK proto-oncogene, adaptor protein): marker, IEP PMID:23055810
- Elavl1 (ELAV like RNA binding protein 1): marker, IEP PMID:33372336 | marker via orthology, IEA based on ELAVL1 (Hsa)
- Fos (Fos proto-oncogene, AP-1 transcription factor subunit): marker, IEP PMID:29208967
- Gdnf (glial cell derived neurotrophic factor): marker via orthology, IEA based on GDNF (Hsa)
- Gsk3b (glycogen synthase kinase 3 beta): marker via orthology, IEA based on GSK3B (Hsa)
- Hif1a (hypoxia inducible factor 1 subunit alpha): marker, IEP PMID:21243740
- Map1lc3a (microtubule-associated protein 1 light chain 3 alpha): marker, IEP PMID:22835012
- Mir155 (microRNA 155): marker via orthology, IEA based on MIR155 (Hsa)
- Mmp1 (matrix metallopeptidase 1): implicated, IDA PMID:19916288
- Mmp13 (matrix metallopeptidase 13): implicated, IDA PMID:19063844 | marker, IEP PMID:20472983; IEP PMID:20948465
- Mmp3 (matrix metallopeptidase 3): marker, IEP PMID:20948465; IEP PMID:20472983
- Ngf (nerve growth factor): implicated, IMP PMID:20973063
- Ngfr (nerve growth factor receptor): implicated, IMP PMID:20973063
- Pappa (pappalysin 1): marker via orthology, IEA based on PAPPA (Hsa)
- Postn (periostin): marker via orthology, IEA based on POSTN (Hsa) | marker, IEP PMID:23453657
- Thbs2 (thrombospondin 2): implicated via orthology, IEA based on THBS2 (Hsa)
- Timp1 (TIMP metallopeptidase inhibitor 1): implicated, IDA PMID:19063844

Disease: degenerative disc disease
A bone deterioration disease that has material basis in gradual dehydration and tears located in intervertebral disc.
Identifier: DOID:90
Synonyms: degenerative intervertebral disc; degenerative intervertebral disk; Disc Degeneration; Disc Degradation; Disk Degeneration; Disk Degradation
Parent terms: is a bone deterioration disease
